# MP:0003545 increased alcohol consumption

Organism: Mus musculus
Source: Enrichr library MGI Mammalian Phenotype 2017
Set type: genes associated with a phenotype

Genes (13):
Alk, CCL13, Ccr2, Ccr5, Eps8, Faah, Grin1, Nos1, Npy1r, Pomc, Slc6a1, Taok2, Trpv1
